abnormal visceral yolk sac mesenchyme morphology
Mus musculus, Mouse Genome Informatics, Mammalian Phenotype annotations of single-gene genotypes

any structural anomaly of the portion of the visceral yolk sac that is derived from mesoderm and consists of mesenchyme

Identifier: MP:0020516
Parent terms: is a abnormal visceral yolk sac morphology
Child terms with annotated genes: abnormal visceral yolk sac blood island morphology (32)

Genes whose perturbation gives this phenotype (6):
- Bmp4 (bone morphogenetic protein 4): Bmp4<tm1Blh>/Bmp4<tm1Blh> PMID:7657163
- Fgfr1 (fibroblast growth factor receptor 1): Fgfr1<tm1Jrt>/Fgfr1<tm1Jrt> PMID:8001822
- Foxf1 (forkhead box F1): Foxf1<tm1Pca>/Foxf1<tm1Pca> PMID:17881493
- Otx2 (orthodenticle homeobox 2): Otx2<tm1Sla>/Otx2<tm1Sla> PMID:8565836
- Setd2 (SET domain containing 2): Setd2<tm1Zhch>/Setd2<tm1Zhch> PMID:20133625
- Tbx20 (T-box 20): Tbx20<tm1.1Rph>/Tbx20<tm1.1Rph> PMID:15843414

Further genes annotated to more specific terms (30):
- Vegfa (vascular endothelial growth factor A)
- Tnrc6a (trinucleotide repeat containing 6a)
- Zfp36l1 (zinc finger protein 36, C3H type-like 1)
- Hus1 (HUS1 checkpoint clamp component)
- Cdh5 (cadherin 5)
- Fn1 (fibronectin 1)
- Ldb1 (LIM domain binding 1)
- Rnf7 (ring finger protein 7)
- Mttp (microsomal triglyceride transfer protein)
- Etv2 (ets variant 2)
- Chm (CHM Rab escort protein)
- F5 (coagulation factor V)
- Rapgef2 (Rap guanine nucleotide exchange factor (GEF) 2)
- Yap1 (yes-associated protein 1)
- Eng (endoglin)
- Rnh1 (ribonuclease/angiogenin inhibitor 1)
- Kdr (kinase insert domain protein receptor)
- Lmo2 (LIM domain only 2)
- Tal1 (T cell acute lymphocytic leukemia 1)
- Flt1 (FMS-like tyrosine kinase 1)
- Zfat (zinc finger and AT hook domain containing)
- Plcg1 (phospholipase C, gamma 1)
- Cripto (cripto, EGF-CFC family member)
- Tfpi (tissue factor pathway inhibitor)
- Furin (furin, paired basic amino acid cleaving enzyme)
- Fbxw7as1 (F-box and WD-40 domain protein 7 antisense transcript 1)
- Csk (c-src tyrosine kinase)
- Crb2 (crumbs family member 2)
- Npm1 (nucleophosmin 1)
- Elp1 (elongator complex protein 1)
